autosomal recessive spinocerebellar ataxia 28
Mus musculus, Alliance of Genome Resources disease annotations

An autosomal recessive cerebellar ataxia characterized by onset in early childhood of mildly delayed motor development, gait ataxia, incoordination of fine motor movements, and dysarthria that has material basis in homozygous mutation in the THG1L gene on chromosome 5q33.

Identifier: DOID:0070409
Synonyms: SCAR28; THG1L-RELATED DISORDER
Parent terms: is a autosomal recessive cerebellar ataxia
Evidence codes: IEA electronic annotation

Associated genes (1):
- Thg1l (tRNA-histidine guanylyltransferase 1-like (S. cerevisiae)): implicated via orthology, IEA based on THG1L (Hsa)
